FGFR1OP
Homo sapiens, miEAA, NPInter mature

microRNAs (2):
hsa-miR-338-3p, hsa-miR-103a-2-5p
